Organism: Homo sapiens
Source: Human Phenotype Ontology gene annotations

Genes with this phenotype in their diseases (1):
- FXN (frataxin): Friedreich ataxia (ORPHA:95, frequent)

Phenotype: Impaired visually enhanced vestibulo-ocular reflex
The vestibulo-ocular reflex is responsible for the stabilization of the retinal image during movement. The visual vestibular ocular reflex (VVOR) or visual enhanced VOR, maintains ocular stability during head motion by generating compensatory eye movement opposite to head movement, and is a major component of visual vestibular interaction. This feature is an impairment of this reflex, manifested as the combined impairment of the three compensatory eye movement reflexes, namely the vestibulo-ocular reflex (VOR), smooth pursuit (SP) and optokinetic reflex (OKR).
Identifier: HP:0030183
Synonyms: Visually enhanced vestibulo-ocular reflex impairment; VVOR impairment
Parent terms: is a Abnormal vestibulo-ocular reflex
